Organism: Homo sapiens
Source: Harmonizome dataset TISSUES Text-mining Tissue Protein Expression Evidence Scores
Set type: tissue
Association: protein-tissue associations from automated text-mining of biomedical literature
Measurement: association by text-mining

Genes (44):
- COLQ (collagen like tail subunit of asymmetric acetylcholinesterase)
- SOCS5 (suppressor of cytokine signaling 5)
- SCD (stearoyl-CoA desaturase)
- DBI (diazepam binding inhibitor, acyl-CoA binding protein)
- ZNF467 (zinc finger protein 467)
- LOXL1 (lysyl oxidase like 1)
- SPATS2L (spermatogenesis associated serine rich 2 like)
- DAZAP1 (DAZ associated protein 1)
- PMVK (phosphomevalonate kinase)
- SGPL1 (sphingosine-1-phosphate lyase 1)
- RCAN2 (regulator of calcineurin 2)
- SOCS3 (suppressor of cytokine signaling 3)
- TNFRSF11A (TNF receptor superfamily member 11a)
- EN1 (engrailed homeobox 1)
- FAP (fibroblast activation protein alpha)
- IARS1 (isoleucyl-tRNA synthetase 1)
- PNLIP (pancreatic lipase)
- NMU (neuromedin U)
- DGAT2 (diacylglycerol O-acyltransferase 2)
- YWHAE (tyrosine 3-monooxygenase/tryptophan 5-monooxygenase activation protein epsilon)
- RRM2 (ribonucleotide reductase regulatory subunit M2)
- RCAN1 (regulator of calcineurin 1)
- BCKDHB (branched chain keto acid dehydrogenase E1 subunit beta)
- ITGA2 (integrin subunit alpha 2)
- BTNL2 (butyrophilin like 2)
- IFITM2 (interferon induced transmembrane protein 2)
- PPP3R1 (protein phosphatase 3 regulatory subunit B, alpha)
- PGD (phosphogluconate dehydrogenase)
- GZMM (granzyme M)
- DGAT1 (diacylglycerol O-acyltransferase 1)
- CALM3 (calmodulin 3)
- CALM2 (calmodulin 2)
- CALM1 (calmodulin 1)
- FDPS (farnesyl diphosphate synthase)
- ORAI1 (ORAI calcium release-activated calcium modulator 1)
- FASN (fatty acid synthase)
- NPS (neuropeptide S)
- NDUFAB1 (NADH:ubiquinone oxidoreductase subunit AB1)
- STIM1 (stromal interaction molecule 1)
- ACO2 (aconitase 2)
- IDH1 (isocitrate dehydrogenase (NADP(+)) 1)
- PPP1R12A (protein phosphatase 1 regulatory subunit 12A)
- DECR1 (2,4-dienoyl-CoA reductase 1)
- IDH2 (isocitrate dehydrogenase (NADP(+)) 2)

Gene list: pheromone gland
